# Acute promyelocytic leukemia

Organism: Homo sapiens
Source: Human Phenotype Ontology gene annotations

A type of acute myeloid leukemia in which abnormal promyelocytes predominate.

Genes with this phenotype in their diseases (2):
- RARA (retinoic acid receptor alpha): acute promyelocytic leukemia (OMIM:612376)
- SMPD1 (sphingomyelin phosphodiesterase 1): Chronic visceral acid sphingomyelinase deficiency (ORPHA:77293, very rare)

Identifier: HP:0004836
Synonyms: Acute promyelocytic leukaemia
Parent terms: is a Acute leukemia
